tarsus
Drosophila melanogaster, FlyBase phenotype annotations (phenotypic class, or the anatomical structure affected)

Fifth most proximal segment of the adult leg (Held et al., 1986; Schubiger et al., 2012). It can be subdivided into five smaller segments, connected by simple hinged joints (Held et al., 1986; Schubiger et al., 2012).

Identifier: FBbt:00051079
Parent terms: is a segment of leg; is a ventral ectoderm derivative
Child terms with annotated genes: tarsal segment (166); prothoracic tarsus (89); mesothoracic tarsus (26); metathoracic tarsus (18)

Genes whose perturbation gives this phenotype (1):
- nw (narrow): nw<B> (adult stage) PMID:37090156

Further genes annotated to more specific terms (166):
5-SZ-3716, Abd-B, Ablp, ac, al, amos, Antp, Antp::Scr, app, Asx, ats, b, B-H1, B-H2, bab1, bab2, Bar, bowl, Bre1, bs, C15, Cdk8, cg, Chi, ci,
coro, corto, cos, crm, csw, CycC, D, dac, dachs, dco, Delta, Dipr, Dlish, Dll, dpp, ds, dsh, Dsp1, dsx, dve, E(z), eff, en, esc, ex,
fd96Ca, fj, fng, frtz, fu, fz, Gart, gpp, Gug, Hcf, HDAC1, her, hfp, hh, His3, HnRNP-K, hry, hth, Ir56b, ix, jing, KG01932, kis, klu, kto,
kuz, l(1)63, l(2)05271b, l(2)28Aa, l(2)gd1, lawc, lin, lme, lolal, lqf, M(3)80, Mad, Med, Metatarsi-irregular, mfs(3)G, mor, mxc, N, noi, odd, osa, ovo, pb, Pc, Pcl,
PCNA, pfy, ph-d, ph-p, pho, pk, Pka-C1, pod-foot, Polr2A, por, Poxn, prt, Psc, ptc, put, pyd, pygo, qm, RasGAP1, rk, rn, RpL15, rta, Sb, sc,
scd, Sce, Scm, Scr, Sec61beta, Ser, sgg, shi, sht, skd, sno, Sp1, ss, Su(var)3-7, sx, Sxl, Taldo, TfAP-2, tgo, thic, thick, thl, ti, tkv, Tollo,
tra, tra2, Trf2, trh, Trl, trx, U2af38, Ubx, Vang, vg, vlc, vtd, wapl, wg, wiser, y
